Organism: Mus musculus
Source: miEAA, GO Annotations indirect mature

microRNAs (18):
- mmu-miR-1187
- mmu-miR-466f-3p
- mmu-miR-466k
- mmu-miR-362-3p
- mmu-miR-351-5p
- mmu-miR-125b-5p
- mmu-miR-466a-5p
- mmu-miR-466i-3p
- mmu-miR-19b-3p
- mmu-miR-672-5p
- mmu-miR-466p-5p
- mmu-miR-466l-5p
- mmu-miR-466e-5p
- mmu-miR-329-3p
- mmu-miR-467f
- mmu-miR-466i-5p
- mmu-miR-466d-5p
- mmu-miR-125a-5p

microRNA set: peptidyl-histidine dioxygenase activity (GO:0036139)
